GAD Gene-Disease Associations
Organism: Homo sapiens
Source: Harmonizome
Gene-disease associations curated from genetic association studies

MTHFR (ovarian cancer- methotrexate related toxicity; disease cluster belonging to disease group cancer (Genetic Association Database))
APOE, ELMO1, NOS3, NPHS1, SLC2A1 (diabetes mellitus, type 2; diabetic nephropathies;; disease cluster belonging to disease group metabolic (Genetic Association Database))
MTHFR (chronic renal failure; kidney failure, chronic; thrombosis; disease cluster belonging to disease group renal (Genetic Association Database))
CFTR (cystic fibrosis; intussusception; disease cluster belonging to disease group other (Genetic Association Database))
TAFA1 (cataract; diabetes mellitus type ii; diabetes mellitus, type 2; myopia; disease cluster belonging to disease group vision (Genetic Association Database))
HLA-DRB1 (arthritis, rheumatoid; rheumatic diseases; rheumatism; rheumatoid arthritis; disease cluster belonging to disease group immune (Genetic Association Database))
F2, F5, MTHFR (behcet syndrome; hyperhomocysteinemia; thrombophilia; thrombosis; disease cluster belonging to disease group immune (Genetic Association Database))
APOE (heart diseases; ventricular dysfunction, left; disease cluster belonging to disease group cardiovascular (Genetic Association Database))
OGG1 (carcinoma, squamous cell; laryngeal neoplasm; laryngeal neoplasms; mouth neoplasms; squamous cell carcinoma; disease cluster belonging to disease group cancer (Genetic Association Database))
ATP7B (hepatolenticular degeneration; movement disorders; disease cluster belonging to disease group unknown (Genetic Association Database))
MTHFR (cardiovascular diseases; migraine disorders; neoplasms; disease cluster belonging to disease group cardiovascular (Genetic Association Database))
MTHFR, NOS3 (coronary artery disease; hypertension; renal artery obstruction; disease cluster belonging to disease group cardiovascular (Genetic Association Database))
PAH (phenylalanine hydroxylase deficiency; A reduction in phenylalanine 4-monooxygenase activity. (Human Phenotype Ontology, HP_0005982))
LEP (schizophrenia; body fat; weight gain; disease cluster belonging to disease group psych (Genetic Association Database))
CTLA4 (susceptibility to autoimmune disease; disease cluster belonging to disease group immune (Genetic Association Database))
INS (birth weight; insulin resistance; obesity; disease cluster belonging to disease group metabolic (Genetic Association Database))
KRAS (neoplasm metastasis; neoplasms; rectal neoplasms; recurrence; disease cluster belonging to disease group cancer (Genetic Association Database))
APOC3 (variation in plasma lipoproteins; disease cluster belonging to disease group metabolic (Genetic Association Database))
KDR, MTHFR, VEGFA (recurrence; stroke; disease cluster belonging to disease group cardiovascular (Genetic Association Database))
G6PD, HBB (anemia, sickle cell; glucosephosphate dehydrogenase deficiency; sickle cell anemia; disease cluster belonging to disease group hematological (Genetic Association Database))
ACE, AGT (chronic renal failure; hypertension; kidney failure, chronic; disease cluster belonging to disease group renal (Genetic Association Database))
EGFR, TP53 (tumours of the upper aerodigestive tract; disease cluster belonging to disease group cancer (Genetic Association Database))
PON1 (agricultural workers' diseases)
LOX (oral submucous fibrosis; precancerous conditions; disease cluster belonging to disease group unknown (Genetic Association Database))
TSBP1, GGH, MIF, VTCN1 (arthritis, juvenile rheumatoid)
HFE (beta thalassemia; beta-thalassemia; hemochromatosis; iron overload; metal metabolism, inborn errors; disease cluster belonging to disease group hematological (Genetic Association Database))
PON1 (albuminuria; cardiovascular diseases; diabetes mellitus; hypertension; kidney diseases; renal insufficiency; disease cluster belonging to disease group cardiovascular (Genetic Association Database))
MBL2 (aortic valve insufficiency; rheumatic diseases; disease cluster belonging to disease group cardiovascular (Genetic Association Database))
APOA5 (myocardial infarct; diabetes, type 2; hypertension; cancer; depression; dementia; cerebrovascular disease;; disease cluster belonging to disease group cancer (Genetic Association Database))
NOTCH4 (schizophrenia; mood disorder; disease cluster belonging to disease group psych (Genetic Association Database))
